GO term: lactate metabolic process
Species: Homo sapiens
Database: Gene Ontology annotations
Description: The chemical reactions and pathways involving lactate, the anion of lactic acid.
Identifier: GO:0006089
Synonyms: 2-hydroxypropanoate metabolic process; 2-hydroxypropanoate metabolism; alpha-hydroxypropionate metabolic process; alpha-hydroxypropionate metabolism; lactate metabolism
Parent terms: is a monocarboxylic acid metabolic process
Child terms with annotated genes: pyruvate fermentation to lactate (5); lactate biosynthetic process (2); lactate catabolic process (1)
Aspect: biological process
Evidence codes: IDA direct assay; IEA electronic annotation; ISS sequence or structural similarity; NAS non-traceable author statement

Genes annotated directly (6):
- D2HGDH (D-2-hydroxyglutarate dehydrogenase): involved in, ISS PMID:15070399
- LDHA (lactate dehydrogenase A): involved in, IDA PMID:24816116; IDA PMID:34381247
- LDHAL6B (lactate dehydrogenase A like 6B): involved in, IDA PMID:18351441
- LDHB (lactate dehydrogenase B): involved in, IDA PMID:15117937; IEA
- LDHC (lactate dehydrogenase C): involved in, NAS PMID:33505966; IDA PMID:35646544
- MRS2 (magnesium transporter MRS2): involved in, IEA

Complexes and other annotated entities (4):
- L-lactate dehydrogenase A complex: involved in, IDA PMID:24816116
- L-lactate dehydrogenase B complex: involved in, IDA PMID:15117937
- L-lactate dehydrogenase C complex: involved in, NAS PMID:33505966
- L-lactate dehydrogenase complex, LDHAL6B variant: involved in, IDA PMID:18351441

Further genes annotated to more specific terms (4):
- LDHAL6A (lactate dehydrogenase A like 6A)
- LDHD (lactate dehydrogenase D)
- PARK7 (Parkinsonism associated deglycase)
- PER2 (period circadian regulator 2)
